# autosomal recessive nonsyndromic deafness 31

Organism: Mus musculus
Source: Rat Genome Database disease ontology annotations
Evidence codes: IAGP association of genotype and phenotype; ISO sequence orthology

An autosomal recessive nonsyndromic deafness that is characterized by prelingual onset and has material basis in mutation in the WHRN gene on chromosome 9q32.

Genes annotated directly (1):
- Whrn (whirlin): IAGP from MouseDO; ISO from CTD; ISO from OMIM; 1 more

Identifier: DOID:0110490
Synonyms: autosomal recessive deafness 31; AUTOSOMAL RECESSIVE NONSYNDROMIC HEARING LOSS 31; DFNB31; Whirler, Mouse, Homolog Of; WHRN-RELATED DISORDERS
Parent terms: is a autosomal recessive nonsyndromic deafness
